necrotic cell death increased
Caenorhabditis elegans, WormBase phenotype annotations

Animals exhibit an increase in the cell death process that is morphologically characterized by a gain in cell volume (oncosis), swelling of organelles, plasma membrane rupture and subsequent loss of intracellular contents, compared to control.

Identifier: WBPhenotype:0001397
Parent terms: is a necrotic cell death variant
Child terms with annotated genes: gamete necrotic death increased (1)

Genes whose perturbation gives this phenotype (8):
- coq-1 (All trans-polyprenyl-diphosphate synthase PDSS1): (RNAi) WBPaper00036704
- dut-1 (dUTP diphosphatase): (RNAi) WBPaper00038332
- mec-4 (Degenerin mec-4): (allele) WBPaper00037063
- pcyt-1 (Putative choline-phosphate cytidylyltransferase;choline-phosphate cytidylyltransferase): (RNAi) WBPaper00059770
- pmt-1 (Phosphoethanolamine N-methyltransferase 1): (RNAi) WBPaper00059770
- pnc-1 (nicotinamidase): (allele) WBPaper00059770
- tat-1 (Phospholipid-transporting ATPase tat-1): (RNAi) WBPaper00032240
- vha-8 (V-type proton ATPase subunit E): (allele) WBPaper00027625

Further genes annotated to more specific terms (1):
sacy-1
